GO term: pyrimidine nucleotide transport
Species: Mus musculus
Database: Gene Ontology annotations
Description: The directed movement of a pyrimidine nucleotide, any compound consisting of a pyrimidine nucleoside esterified with (ortho)phosphate, into, out of or within a cell.
Identifier: GO:0006864
Parent terms: is a nucleotide transport
Child terms with annotated genes: pyrimidine nucleotide import into mitochondrion (2)
Aspect: biological process
Evidence codes: ISO sequence orthology

Genes annotated directly (2):
- Slc25a33 (solute carrier family 25, member 33): involved in, ISO
- Slc25a36 (solute carrier family 25, member 36): involved in, ISO
